Disease: Semantic Dementia
Species: Homo sapiens
Database: DisGeNET, curated associations
UMLS: C0338462
Class: Mental or Behavioral Dysfunction

Associated genes (7):
- PSEN1 (presenilin 1): score 0.60; CTD, ORPHANET; 1 papers
- MAPT (microtubule associated protein tau): score 0.56; CTD, ORPHANET; 7 papers
- GRN (granulin precursor): score 0.53; CTD, ORPHANET; 3 papers
- CHMP2B (charged multivesicular body protein 2B): score 0.50; CTD, ORPHANET; 2 papers
- TREM2 (triggering receptor expressed on myeloid cells 2): score 0.40; ORPHANET; 2 papers
- C9orf72 (C9orf72-SMCR8 complex subunit): score 0.31; ORPHANET; 1 papers
- TMEM106B (transmembrane protein 106B): score 0.30; ORPHANET; 2 papers
